SHORT syndrome
Xenopus tropicalis, Alliance of Genome Resources disease annotations

A syndrome of multiple anomalies whose name stands for short stature, hyperextensibility of joints, ocular depression, Rieger anomaly and teething delay which, along with mild intrauterine growth restriction, partial lipodystrophy, delayed bone age, hernias and progeroid appearance, that has material basis in heterozygous mutation in the PIK3R1 gene on chromosome 5q13.

Identifier: DOID:0111454
Synonyms: Aarskog-Ose-Pande syndrome; lipodystrophy-Rieger anomaly-diabetes syndrome; partial lipodystrophy with Rieger anomaly and short stature; Rieger anomaly-partial lipodystrophy syndrome; short stature, hyperextensibility, hernia, ocular depression, rieger anomaly, and teething delay
Parent terms: is a autosomal dominant disease; is a hypercalcemia; is a nephrocalcinosis; is a syndrome; is a Growth Disorders
Evidence codes: IEA electronic annotation

Associated genes (1):
- pik3r1 (phosphoinositide-3-kinase regulatory subunit 1): implicated via orthology, IEA based on PIK3R1 (Hsa), Pik3r1 (Mmu)
